Organism: Gallus gallus
Source: Gene Ontology annotations
Aspect: biological process
Evidence codes: IBA biological aspect of ancestor; IEA electronic annotation

Genes annotated directly (1):
- NANP (N-acetylneuraminic acid phosphatase): involved in, IBA; IEA

GO term: N-acetylneuraminate biosynthetic process
The chemical reactions and pathways resulting in the formation of N-acetylneuraminate, the anion of 5-(acetylamino)-3,5-dideoxy-D-glycero-D-galacto-non-3-ulosonic acid.
Identifier: GO:0046380
Synonyms: N-acetylneuraminate anabolism; N-acetylneuraminate biosynthesis; N-acetylneuraminate formation; N-acetylneuraminate synthesis
Parent terms: is a N-acetylneuraminate metabolic process; is a amino sugar biosynthetic process; is a carboxylic acid biosynthetic process
